Organism: Homo sapiens
Source: miEAA, miRWalk GO mature

microRNAs (53):
- hsa-let-7a-5p
- hsa-let-7b-5p
- hsa-let-7c-5p
- hsa-let-7d-5p
- hsa-miR-1-3p
- hsa-miR-101-3p
- hsa-miR-103a-3p
- hsa-miR-106b-5p
- hsa-miR-10a-5p
- hsa-miR-10b-5p
- hsa-miR-128-3p
- hsa-miR-133a-3p
- hsa-miR-133b
- hsa-miR-135a-5p
- hsa-miR-135b-5p
- hsa-miR-141-3p
- hsa-miR-145-5p
- hsa-miR-146a-5p
- hsa-miR-148a-3p
- hsa-miR-148b-3p
- hsa-miR-155-5p
- hsa-miR-15a-5p
- hsa-miR-16-5p
- hsa-miR-182-5p
- hsa-miR-186-5p
- hsa-miR-18a-3p
- hsa-miR-192-5p
- hsa-miR-193b-3p
- hsa-miR-197-3p
- hsa-miR-199a-5p
- hsa-miR-21-5p
- hsa-miR-210-3p
- hsa-miR-215-5p
- hsa-miR-24-3p
- hsa-miR-26b-5p
- hsa-miR-27a-3p
- hsa-miR-29a-3p
- hsa-miR-29c-3p
- hsa-miR-301b-3p
- hsa-miR-30a-5p
- hsa-mir-31
- hsa-miR-31-3p
- hsa-miR-31-5p
- hsa-miR-320a-3p
- hsa-miR-335-5p
- hsa-miR-375-3p
- hsa-miR-378a-3p
- hsa-miR-484
- hsa-miR-542-5p
- hsa-miR-615-3p
- hsa-miR-7-5p
- hsa-miR-92a-3p
- hsa-miR-98-5p

microRNA set: GO0001942 hair follicle development
